# RNA 3'-end processing

Organism: Dictyostelium discoideum
Source: Gene Ontology annotations
Aspect: biological process
Evidence codes: IBA biological aspect of ancestor; IEA electronic annotation; ISS sequence or structural similarity

Any process involved in forming the mature 3' end of an RNA molecule.

Genes annotated directly (1):
- papA (poly polymerase): involved in, IEA; ISS

Genes annotated directly: involved in, IBA (4):
- DDB_G0274847 (hypothetical protein)
- DDB_G0276203 (hypothetical protein)
- DDB_G0277055 (hypothetical protein)
- DDB_G0295737 (PAP/25A-associated domain-containing protein)

Further genes annotated to more specific terms (54):
DDB_G0285377, DDB_G0280251, DDB_G0269440, DDB_G0280283, exosc10, pabpn1, rps21, DDB_G0292692, DDB_G0290623, DDB_G0290989, cstf3, slbp, DDB_G0284053, DDB_G0269460, DDB_G0291310, DDB_G0293504, DDB_G0280285, pcf11, DDB_G0278937, DDB_G0272871, fbl, rexo4, DDB_G0277383, DDB_G0271100, DDB_G0275089,
DDB_G0276531, DDB_G0271378, DDB_G0279755, DDB_G0279967, ints9, DDB_G0291328, ints4, DDB_G0279251, cpsf4, DDB_G0269370, DDB_G0289461, cpsf3, DDB_G0268502, DDB_G0295793, cpsf2, clp1, DDB_G0276633, DDB_G0291015, eriA, DDB_G0277337, rexo1, nola4, ints1, DDB_G0271396, ints6,
ints7, DDB_G0276783, cstf1, ints2

Identifier: GO:0031123
Synonyms: RNA 3' end processing
Parent terms: is a RNA processing
Child terms with annotated genes: mitochondrial RNA 3'-end processing (6); mRNA 3'-end processing (18); rRNA 3'-end processing (11); sno(s)RNA 3'-end processing (9); snRNA 3'-end processing (20); tRNA 3'-end processing (6); co-transcriptional RNA 3'-end processing, cleavage and polyadenylation pathway (4)
